Organism: Dictyostelium discoideum
Source: Gene Ontology annotations
Aspect: molecular function
Evidence codes: IEA electronic annotation

Genes annotated directly (3):
- rpb2 (RNA polymerase II core subunit): enables, IEA
- rpc2 (RNA polymerase III, second largest subunit): enables, IEA
- rpa2 (RNA polymerase I, second largest subunit): enables, IEA

GO term: ribonucleoside binding
Binding to a ribonucleoside, a compound consisting of a purine or pyrimidine nitrogenous base linked to ribose.
Identifier: GO:0032549
Parent terms: is a nucleoside binding
